Organism: Homo sapiens
Source: ChEA3 tissue library, pancreas
Content: genes co-expressed with the factor in samples of this tissue

Co-expressed genes (300):
BPTF, BRD10, LRCH3, NCOR1, BCLAF3, NIPBL, TRIM38, AK9, ZC3H6, NAIP, CCDC66, N4BP2L2, ATXN2, KMT2C, BAZ2B, NSRP1, MBD5, POU2F1, LRRC37A2, ITSN2, CLEC2D, ATRX, AKAP13, AGO3, ASH1L,
CATSPER2, IGSF6, NSD3, KMT2E, ZC3H13, VPS13B, BLOC1S6, AKAP9, HOOK3, BOD1L1, BMS1P1, AC009060.1, C5AR1, ANKRD12, USP8, ZNF814, GABPB2, RSF1, CFLAR, INPP5B, PRRC2C, TMEM106A, DMTF1, INO80D, UBE2Q2P1,
ARID4A, SCAND2P, ZFP14, PURA, ZNF791, RAB11FIP1P1, GANC, JAK3, FBXL20, SPDYE5, TBC1D8B, PHC3, CTD-2207O23.3, ZNF280D, SPDYE16, PHIP, SCAPER, ZNF37A, RP11-1277A3.2, DNHD1, LINC01347, ORC4, REL, NEMF, RP3-449O17.1,
CARINH, SPDYE2, LRRFIP1, TNRC6B, CA5B, NANOGP5, CARD8, ZNF234, CHD7, AAK1, PRAM1, RP11-449H3.3, FER, RP11-274B21.1, HELZ, BDP1, ZBTB37, MYO1F, UBN2, ZNF382, CWF19L2, ROCK1, CYTH4, RP11-1023L17.1, POU2F2,
CSF3R, ZNF605, RBM41, SENP7, MTRNR2L8, ATP9B, NLRC3, GTF2IP20, REV3L, TRIM52, ZNF154, RBM5, SMG1P1, PHF11, SLC71A3P, GPR155, ANKRD44, ANKHD1, CEP350, ZNF827, MPV17L, C3orf62, ZNF236, ZNF766, ENTPD1,
KDM5A, DGKH, SYT15, USF3, SIDT1, SHPRH, P2RX7, SECISBP2, SPN, LY9, VPS53, NKTR, FCAR, ZNF224, WDFY2, POLR2J3, AC004824.1, AC004824.2, ZNF621, AL023875.1, SPDYE1, ELMOD3, LAIR1, PRDM2, ZNF383,
IKZF3, KIAA1328, PCDHGA8, ATXN7L1, RFTN2, BTBD19, SP100, ATP6V0E1P2, GTF2IP12, KMT2A, MAST3, NRDE2, ZNF37BP, PTPN7, RPAP2, ZNF490, TMEM91, ZC3H8, ARL17B, SCIMP, MYO9A, RBMS3, AC005086.3, TET2, RNF213,
SETD2, SCAF11, ZSCAN30, ZNF891, HP, PTPN18, FGD2, UBE2V1P1, SPECC1L-ADORA2A, ZNF7, CREBRF, MIPOL1, CLEC7A, ZNF611, SCAI, AL354822.1, TNRC6C, ALPK1, PHYKPL, SSH2, SEPTIN7P2, MEFV, MARK3, KCNC4, ABRAXAS1,
CAMK1D, ZNF225, TBCK, MORC4, GSG1, ZNF8, SDCCAG8, ZNF789, SLFN12L, OFD1, POGZ, MDM4, RPL7P49, SHE, MKNK1, NOPCHAP1, HERC2P9, DIP2A, ZNF506, RP11-792A8.1, NCBP3, FAM227A, RUNX1T1, ADAMTSL3, MPHOSPH8,
FAM241A, LRIG2, TMEM45A, PHF20L1, RESF1, NPIPB5, FOXP1, USHBP1, CROCCP3, TRIM22, MLH3, ECHDC2, ZNF713, SNX29P2, CNTLN, NCKAP1L, IFT172, FES, LAT, NECTIN4-AS1, PPIG, SLC24A1, CHD2, RP11-1109M24.14, NFIA,
C1orf21, TSHZ2, POLHP1, ZRSR2, AC073333.1, INPP5D, ZNF101, PSTPIP1, CCDC180, GOLGA4, CSAD, AF111168.1, ODF2L, PARVG, LRRC37A3, RP11-155N3.4, ARID4B, RP11-848G14.5, TRIP11, FAM193A, CPLANE1, SH2D3C, CAPN3, CNTRL, CCDC159,
C5AR2, LILRB1, ENOSF1, NPIPB4, SZT2, ZNF529, PTK2B, ZNF808, GFOD1, KPNA5, CCDC186, CRLF3, RILPL1, ZC3H12D, TUT7, GPATCH2L, RNF115, R3HDM2, CD34, CNKSR3, XRN1, KIAA0586, CDC42BPA, SYNE1, SLTM

Transcription factor: HMBOX1 (homeobox containing 1)
